Organism: Homo sapiens
Source: miEAA, GO Annotations indirect mature

microRNAs (144):
hsa-miR-96-5p, hsa-miR-6822-3p, hsa-miR-646, hsa-miR-490-5p, hsa-miR-1229-3p, hsa-miR-8070, hsa-miR-4330, hsa-miR-324-5p, hsa-miR-370-3p, hsa-miR-613, hsa-miR-577, hsa-miR-5008-3p, hsa-miR-137-3p, hsa-miR-548t-3p, hsa-miR-3183, hsa-miR-942-5p, hsa-miR-636, hsa-miR-206, hsa-miR-197-3p, hsa-miR-1291, hsa-miR-125b-2-3p, hsa-miR-668-3p, hsa-miR-5693, hsa-miR-548ap-3p, hsa-miR-660-5p,
hsa-miR-412-3p, hsa-miR-6504-5p, hsa-miR-424-5p, hsa-miR-548bb-3p, hsa-miR-518c-5p, hsa-miR-219a-2-3p, hsa-miR-1-3p, hsa-miR-6505-5p, hsa-miR-367-5p, hsa-miR-548d-3p, hsa-miR-497-5p, hsa-miR-760, hsa-miR-6868-5p, hsa-miR-503-5p, hsa-miR-548ac, hsa-miR-4789-3p, hsa-miR-8057, hsa-miR-548as-3p, hsa-miR-2113, hsa-miR-4762-5p, hsa-miR-7111-3p, hsa-miR-6754-3p, hsa-miR-670-5p, hsa-miR-4524b-5p, hsa-miR-24-3p,
hsa-miR-4477a, hsa-miR-3137, hsa-miR-6845-3p, hsa-miR-4279, hsa-miR-7157-3p, hsa-miR-6764-3p, hsa-miR-4682, hsa-miR-30a-5p, hsa-miR-466, hsa-miR-548z, hsa-miR-484, hsa-miR-4444, hsa-miR-4719, hsa-miR-25-3p, hsa-miR-548at-3p, hsa-miR-155-5p, hsa-miR-6727-3p, hsa-miR-3689b-5p, hsa-miR-4641, hsa-miR-8077, hsa-miR-6837-3p, hsa-miR-3689e, hsa-miR-3173-5p, hsa-miR-6893-3p, hsa-miR-129-5p,
hsa-miR-22-5p, hsa-miR-323a-3p, hsa-miR-1260b, hsa-miR-4778-3p, hsa-miR-195-5p, hsa-miR-6824-3p, hsa-miR-326, hsa-miR-3674, hsa-miR-218-5p, hsa-miR-219b-3p, hsa-miR-4457, hsa-miR-548ay-3p, hsa-miR-4723-3p, hsa-miR-183-3p, hsa-miR-513b-5p, hsa-miR-4643, hsa-miR-5585-5p, hsa-miR-4715-3p, hsa-miR-15b-5p, hsa-miR-548h-3p, hsa-miR-3169, hsa-miR-4722-3p, hsa-miR-3613-5p, hsa-miR-6844, hsa-miR-4747-3p,
hsa-miR-615-3p, hsa-miR-16-5p, hsa-miR-23b-3p, hsa-miR-3689a-5p, hsa-miR-4794, hsa-miR-1976, hsa-miR-6769b-3p, hsa-miR-1910-5p, hsa-miR-149-5p, hsa-miR-548aa, hsa-miR-6775-3p, hsa-miR-329-3p, hsa-miR-15a-5p, hsa-miR-647, hsa-miR-6773-3p, hsa-miR-7158-3p, hsa-miR-1296-5p, hsa-miR-3191-5p, hsa-miR-339-5p, hsa-miR-194-5p, hsa-miR-203b-3p, hsa-miR-548m, hsa-miR-708-5p, hsa-miR-6752-3p, hsa-miR-664a-5p,
hsa-miR-6838-5p, hsa-miR-4284, hsa-miR-1267, hsa-miR-6799-3p, hsa-miR-4452, hsa-miR-6842-3p, hsa-miR-3689f, hsa-miR-330-5p, hsa-miR-6737-3p, hsa-miR-3064-5p, hsa-miR-1179, hsa-miR-4524a-5p, hsa-miR-8073, hsa-miR-221-5p, hsa-miR-19b-3p, hsa-miR-186-5p, hsa-miR-649, hsa-miR-500a-5p, hsa-miR-496

microRNA set: telomeric repeat-containing RNA binding (GO:0061752)
